GO term: excitatory postsynaptic potential
Species: Sus scrofa
Database: Gene Ontology annotations
Description: A process that leads to a temporary increase in postsynaptic potential due to the flow of positively charged ions into the postsynaptic cell. The flow of ions that causes an EPSP is an excitatory postsynaptic current (EPSC) and makes it easier for the neuron to fire an action potential.
Identifier: GO:0060079
Synonyms: regulation of excitatory post-synaptic membrane potential
Parent terms: is a regulation of postsynaptic membrane potential; part of chemical synaptic transmission, postsynaptic
Child terms with annotated genes: evoked excitatory postsynaptic potential (1)
Aspect: biological process
Evidence codes: IBA biological aspect of ancestor; IEA electronic annotation

Genes annotated directly: involved in, IEA (31):
- LOC100512810 (acetylcholine receptor subunit epsilon)
- CHRNA3 (cholinergic receptor nicotinic alpha 3 subunit)
- GLRB (glycine receptor beta)
- CHRNA4 (cholinergic receptor nicotinic alpha 4 subunit)
- CHRNA6 (cholinergic receptor nicotinic alpha 6 subunit)
- LRRK2 (leucine rich repeat kinase 2)
- P2RX2 (purinergic receptor P2X 2)
- CHRNB3 (cholinergic receptor nicotinic beta 3 subunit)
- CHRNA5 (cholinergic receptor nicotinic alpha 5 subunit)
- GLRA2 (glycine receptor alpha 2)
- LOC100525376 (glycine receptor subunit alpha-4)
- CHRNB1 (cholinergic receptor nicotinic beta 1 subunit)
- CHRNB2 (cholinergic receptor nicotinic beta 2 subunit)
- MPP2 (MAGUK p55 scaffold protein 2)
- CHRNA9 (cholinergic receptor nicotinic alpha 9 subunit)
- P2RX6 (purinergic receptor P2X 6)
- CHRND (cholinergic receptor nicotinic delta subunit)
- GLRA1 (glycine receptor alpha 1)
- P2RX4 (purinergic receptor P2X 4)
- P2RX5 (purinergic receptor P2X 5)
- CHRNG (cholinergic receptor nicotinic gamma subunit)
- CHRNA10 (cholinergic receptor nicotinic alpha 10 subunit)
- P2RX1 (purinergic receptor P2X 1)
- GRIK2 (glutamate ionotropic receptor kainate type subunit 2)
- P2RX3 (purinergic receptor P2X 3)
- CHRNA1 (cholinergic receptor nicotinic alpha 1 subunit)
- GLRA3 (glycine receptor alpha 3)
- NPAS4 (neuronal PAS domain protein 4)
- CHRNA7 (cholinergic receptor nicotinic alpha 7 subunit)
- P2RX7 (purinergic receptor P2X 7)
- CHRNA2 (cholinergic receptor nicotinic alpha 2 subunit)

Genes annotated directly: involved in, IBA (5):
GRIN2B, GRIN2A, GRIN2C, NPFF, GRIN2D

Further genes annotated to more specific terms (1):
- BEGAIN (brain enriched guanylate kinase associated)
